polycystic ovary syndrome
Homo sapiens, Harmonizome dataset GAD Gene-Disease Associations

A complex disorder characterized by infertility, HIRSUTISM; OBESITY; and various menstrual disturbances such as OLIGOMENORRHEA; AMENORRHEA; ANOVULATION. Polycystic ovary syndrome is usually associated with bilateral enlarged ovaries studded with atretic follicles, not with cysts. The term, polycystic ovary, is misleading. (Experimental Factor Ontology, EFO_0000660)

Set type: disease
Association: gene-disease associations curated from genetic association studies
Measurement: genetic association by data aggregation from genome-wide association and other genetic association studies

Genes (57):
TCF7L2, PLIN1, HSD3B1, AKT2, GSK3B, MCF2L2, ACVR1, MTHFR, PDE8A, DENND1A, H6PD, CYP11B2, LRP5, FSHR, CDK5, PPARG, AR, EPHX1, CYP19A1, SERPINE1, AMHR2, CDKAL1, PPARGC1A, CYP3A7, PPARD,
STON1-GTF2A1L, CYP17A1, CYP11A1, AMH, CYP1A1, FTO, FBN3, CAPN10, IRS1, HSD11B1, THADA, ESR1, INSR, IDE, CYP2C9, STK11, CYP2D6, PPARA, SHBG, VEGFA, NOS3, SLC30A8, HHEX, LHCGR, ESR2,
HSD17B6, IL6, ENPP1, LMNA, MMP1, PIK3R1, MTR
